GO term: phosphatidylserine metabolic process
Species: Mus musculus
Database: Gene Ontology annotations
Description: The chemical reactions and pathways involving phosphatidylserines, any of a class of glycerophospholipids in which the phosphatidyl group is esterified to the hydroxyl group of L-serine. They are important constituents of cell membranes.
Identifier: GO:0006658
Synonyms: phosphatidylserine metabolism
Parent terms: is a modified amino acid metabolic process; is a glycerophospholipid metabolic process
Child terms with annotated genes: phosphatidylserine biosynthetic process (3); phosphatidylserine catabolic process (4); phosphatidylserine acyl-chain remodeling (5)
Aspect: biological process
Evidence codes: IDA direct assay; IEA electronic annotation; ISO sequence orthology; ISS sequence or structural similarity

Genes annotated directly (7):
- Serinc1 (serine incorporator 1): involved in, ISS; ISO
- Pla2g15 (phospholipase A2, group XV): involved in, ISS; IEA; ISO
- Serinc2 (serine incorporator 2): involved in, ISO
- Lipc (lipase C, hepatic type): involved in, ISO
- Pla2g3 (phospholipase A2, group III): involved in, ISS; IEA; ISO
- Serinc5 (serine incorporator 5): involved in, ISS; ISO
- Pla2g10 (phospholipase A2, group X): involved in, IDA PMID:12359733; IEA; ISO

Further genes annotated to more specific terms (12):
Lpcat4 Mboat2 Mboat1 Plscr1 Abhd16b Ptdss1 Abhd16a Abhd12b Lpcat3 Pla2g2f Ptdss2 Abhd12
